Compound: PD229076
Species: Homo sapiens
Database: Probes & Drugs

Targets (4):
- FTL (ferritin light chain): biochemical pActivity 4.35
- LMNA (lamin A/C): biochemical pActivity 4.55
- MAPT (microtubule associated protein tau): biochemical pActivity 5.0
- TP53 (tumor protein p53): biochemical pActivity 4.68
